Organism: Xenopus tropicalis
Source: Alliance of Genome Resources disease annotations
Evidence codes: IEA electronic annotation

Associated genes (1):
- dst (dystonin): implicated via orthology, IEA based on DST (Hsa)

Disease: congenital myopathy 29
A congenital myopathy characterized by hypotonia, distal joint contractures, and early respiratory and feeding difficulties that has material basis in homozygous or compound heterozygous mutation in the dystonin gene on chromosome 6p12.
Identifier: DOID:0061260
Synonyms: congenital myopathy 28 with contractures; congenital myopathy 29 with contractures
Parent terms: is a autosomal recessive disease; is a congenital myopathy
